Organism: Homo sapiens
Source: Harmonizome dataset HMDB Metabolites of Enzymes
Set type: metabolite
Association: protein-metabolite associations by manual literature curation
Measurement: association by literature curation

Genes (77):
LYPLA2 PLCD3 PCYT1A SGMS1 CHPT1 ATP10A PLD4 PLA2G4B LRAT ATP8B4 ATP8A2 LPCAT2 PLA2G5 ATP9A PITPNM1 PLSCR3 PLA2G2D PITPNM2 CEPT1 PLTP ATP8B2 SCGB1A1 ATP8B3 PLA2G4C PLA2G10
PCTP PEMT ATP11B PNPLA6 PLA2G2E PEBP4 BDH1 PITPNB ATP11A LPCAT1 ATP10D PLSCR4 ATP11C PLD1 PLA2G3 ATP8A1 ATP10B PLA2G1B PLA2G4D PLA2G2C PITPNA PITPNM3 SGMS2 APOA5 PLD2
PLA2G4E PLB1 ABCB4 PLSCR1 PLA2G2A PLSCR5 PLA2G15 LPCAT3 MOGAT2 LCAT PLA2G6 PLA2G12A CHKA PLSCR2 PLA2G12B LYPLA1 PLA2G4A CLC ATP8B1 PTDSS1 ARFGAP1 PCYT1B PLA2G4F PLA2G2F PEBP1
PLD6 PLD3

Gene set: PC(14:0/22:5(7Z,10Z,13Z,16Z,19Z))
Link: http://www.hmdb.ca/metabolites/HMDB07891
